cone-rod dystrophy 16
Mus musculus, Rat Genome Database disease ontology annotations

A cone-rod dystrophy that has material basis in homozygous or compound heterozygous mutation in the C8ORF37 gene on chromosome 8q22.

Identifier: DOID:0111022
Synonyms: CORD16
Parent terms: is a cone-rod dystrophy; is a retinitis pigmentosa
Evidence codes: IAGP association of genotype and phenotype; ISO sequence orthology

Genes annotated directly (2):
- Cfap418 (cilia and flagella associated protein 418): IAGP from MouseDO; ISO from OMIM; ISO from ClinVar PMID:16199547
- Dram2 (DNA-damage regulated autophagy modulator 2): ISO from ClinVar PMID:25741868
